Gene set: pineal
Species: Homo sapiens
Database: Harmonizome dataset GeneRIF Biological Term Annotations
Set type: biological term
Association: gene-biological term associations from literature-supported statements describing functions of genes
Measurement: association by literature curation

Genes (12):
- ASMT (acetylserotonin O-methyltransferase)
- CLDN1 (claudin 1)
- CALCA (calcitonin related polypeptide alpha)
- AIFM3 (AIF family member 3)
- RS1 (retinoschisin 1)
- NODAL (nodal growth differentiation factor)
- FMR1 (fragile X messenger ribonucleoprotein 1)
- CRX (cone-rod homeobox)
- NPY (neuropeptide Y)
- MTNR1B (melatonin receptor 1B)
- PAX6 (paired box 6)
- PTEN (phosphatase and tensin homolog)
